# non-syndromic X-linked intellectual disability 50

Organism: Rattus norvegicus
Source: Rat Genome Database disease ontology annotations
Evidence codes: ISO sequence orthology

A non-syndromic X-linked intellectual disability characterized by moderate intellectual disability that has material basis in mutation in a region on chromosome Xp11.3-p11.21.

Genes annotated directly (1):
- Syn1 (synapsin I): ISO from CTD; ISO from OMIM; ISO from ClinVar PMID:25741868

Identifier: DOID:0112029
Synonyms: INTELLECTUAL DISABILITY, X-LINKED 50; MRX50; XLID50; X-linked intellectual developmental disorder 50; X-linked mental retardation 50
Parent terms: is a non-syndromic X-linked intellectual disability
